Organism: Homo sapiens
Source: Human Phenotype Ontology gene annotations

Genes with this phenotype in their diseases (2):
- UPB1 (beta-ureidopropionase 1): Beta-ureidopropionase deficiency (ORPHA:65287, frequent)
- DPYS (dihydropyrimidinase): Dihydropyrimidinuria (ORPHA:38874, frequent); dihydropyrimidinuria (OMIM:222748, 1/1)

Phenotype: Elevated urinary dihydrouracil level
The amount of dihydrouracil in the urine, normalized for urine concentration, is above the upper limit of normal.
Identifier: HP:6000118
Synonyms: Dihydrouracil high in urine
Parent terms: is a Abnormal urinary pyrimidine level
